PMC6888741 F3
Homo sapiens, Enrichr library PFOCR Pathways 2023

Study: PMC6888741
Set type: genes read from a pathway figure of a published paper
Resource: https://pfocr.wikipathways.org/

Genes (12):
ANKRD1, AREG, CCN1, CCN2, LATS1, LATS2, MST1, NF2, PTPN14, RHO, SAV1, TAFAZZIN
